NCAPG2 (non-SMC condensin II complex subunit G2)
Homo sapiens, ChIP-Atlas target genes

Method: ChIP-seq peaks within 1 kb of the transcription start site, averaged over public experiments; at most 1,000 genes are listed

Genes ranked by mean peak score (285):
USP31, DMRT2, GREB1, MANEAL, CCDC88C, CAP2, FOXK1, TPD52L1, ADAMTSL5, CHPT1, LAMC1, MCF2L, TFF1, AFF1, FKBP4, PDZK1, PCYT1A, PGLYRP2, UPF1, TMEM229B, PLEKHH1, RPS6KL1, CYP1B1, CASP7, BRI3BP,
DOK7, FBP1, SPTBN4, BLVRB, MYZAP, GCOM1, MTRNR2L2, ANKRD2, VWA2, CABLES2, GAS6, MTRNR2L8, FGFBP2, AKAP1, NAB2, FMN1, RPS6KA2, KIF21A, DLC1, CST6, GRAMD1A, ZNF346, DECR1, TTC39A, PTMA,
RNF223, C1QTNF6, DNPEP, CRKL, VPS26C, UNKL, SLC25A24, ZFYVE28, CFAP99, CLASP2, AMZ1, NR0B2, SKA1, ANXA9, ACIN1, LY6E, LATS1, COA8, BATF, BAG5, RCOR3, MICOS10-NBL1, MICOS10, ZNF385B, SHANK2,
RAB40C, GUCA2B, ROBO3, YPEL2, RNF144A, RGPD2, RGPD1, TIPARP, ZNF552, FUT4, SLC25A42, TPD52L2, IKBKG, HOMER2, CCN5, HSPB8, RGS19, OPRL1, TCIRG1, PKD2L2, CYTH1, TNS1, VASN, NCOA1, CYP4F11,
OVOL2, RGS10, LONRF2, CYP1A1, PDCD6IP, DCLK1, SNAI1, OXA1L, MEF2A, PRUNE1, MINDY1, PRSS27, P2RX7, NBN, SLC29A1, SYT12, MOB2, RTEL1, FST, SLC27A2, ACP6, ABCA3, NAIP, PPIH, FBXO34,
DSN1, SPPL2A, LRRC58, TFAP2C, RERG, ZNF823, KEAP1, SYNE3, WWP1, LYPD6B, NIPSNAP2, ARID4A, EFCAB10, SLC25A36, MTERF2, PCM1, SSTR2, TBCA, NPEPPS, ARRB1, SETD2, DMPK, MYOT, TBX2, TFF2,
BCR, ATP2B1, PTP4A2, GPD1L, WNT16, TP53I3, SKIL, SH3BGR, LCA5L, PSKH1, KCTD11, ARFGEF2, SULT1A1, MS4A15, JUND, ADARB1, HPN, ZMYND8, NBPF1, SLC11A2, RALGPS2, PPP1R12B, UNC5A, SNX10, C1orf162,
NFKBIA, TBC1D3K, TBC1D3, CDS1, SLC1A5, SLC10A3, CSK, PCYOX1, NT5DC3, FDXR, SUCLA2, BCAS1, CCNP, SLC26A1, IQCE, ARSG, GALK1, ABCD4, HAGH, FAHD1, PATJ, PUM2, KRT73, CFAP206, PABPC4L,
SULT1A4, SULT1A3, PCCB, USP6, TBXA2R, GFRA1, DGKD, PRSS22, FAM3C, LOC102723996, ICOSLG, MXD3, SERPINA1, HK1, PRKAG2, ZBTB37, TJP1, PPM1M, SMARCA2, NINJ2, FHDC1, DNAJA4, ANXA3, RTKN, TCF7L1,
DHCR7, PLA2G6, LSMEM1, TTC6, FOXA1, TBC1D3L, TBC1D3I, TBC1D3H, TBC1D3G, TBC1D3F, TBC1D3E, TBC1D3D, SLC16A3, C14orf132, TMEM14C, DPEP3, UBE2I, RBM8A, MITF, PROP1, PLXNB2, RPP14, HTD2, PHF5A, DNAJC1,
ACO2, SIRT5, ABCC5, SEPTIN9, ZNRF1, TBC1D3B, COX5A, SRSF3, BMPR1A, PDLIM3, IL20, BHLHE40, PLOD2, VWA3B, EXT2, ARID5B, NAIF1, DCAF10, ASPG, CUEDC1, ERG, TEF, SRD5A3, CLN8, PMVK,
PEX10, ZNF799, ZC2HC1C, ACYP1, MACIR, ZNF629, ZBED5, BTG1, LEO1, CLK1
